Organism: Candida albicans SC5314
Source: Gene Ontology annotations
Aspect: molecular function
Evidence codes: IBA biological aspect of ancestor; IMP mutant phenotype

Genes annotated directly (1):
- FAA4: enables, IMP PMID:28942495; IBA

Genes annotated directly: enables, IBA (5):
FAA21, FAA2-1, FAA2-3, FAT1, FAA2

GO term: long-chain fatty acid-CoA ligase activity
Catalysis of the reaction: a long-chain fatty acid + ATP + CoA = a long-chain fatty acyl-CoA + AMP + diphosphate. A long-chain fatty acid has an aliphatic tail containing 13 to 22 carbons.
Identifier: GO:0004467
Synonyms: long-chain acyl-CoA synthetase activity; long-chain-fatty-acid-CoA ligase activity; long-chain-fatty-acyl-CoA synthetase activity
Parent terms: is a fatty acid-CoA ligase activity
Child terms with annotated genes: myristoyl-CoA ligase activity (1); palmitoyl-CoA ligase activity (1); oleoyl-CoA ligase activity (1)
